# endoplasmic reticulum-Golgi intermediate compartment membrane

Organism: Homo sapiens
Source: Harmonizome dataset GO Cellular Component Annotations 2023
Set type: cellular component
Association: gene-cellular component associations from curated gene annotations
Measurement: association by literature curation

The lipid bilayer surrounding any of the compartments of the endoplasmic reticulum (ER)-Golgi intermediate compartment system. (Gene Ontology, GO_0033116)

Genes (53):
AREG AZIN2 BET1 CALR CD55 CD59 CNIH1 CNIH3 CNIH4 COL7A1 CSNK1D CTSC CTSZ F5 F8 FOLR1 GALNT1 GOLGA2 GORASP1 GOSR2 GRIA1 INS KDELR1 LAMP5 LMAN1
MCFD2 MGAT1 NAT8 NAT8B PALS1 PLPP3 RAB1B SEC22B SERPINA1 SPPL3 STING1 STX5 TAP1 TAP2 TAPBP TBC1D20 TGFA TM6SF2 TMED10 TMED2 TMED3 TMED7 TMED9 UVRAG VMA12
WHAMM YKT6 ZDHHC9

Link: http://amigo.geneontology.org/amigo/term/GO:0033116
